Disease: Subacute Combined Degeneration
Species: Rattus norvegicus
Database: Rat Genome Database disease ontology annotations
Description: A neuropathy due to VITAMIN B 12 DEFICIENCY or to excessive NITROUS OXIDE inhalation. It is associated with overproduction of the myelinolytic TUMOR NECROSIS FACTOR-ALPHA.
Identifier: DOID:9007110
Synonyms: Subacute Combined Neuropathy Degeneration
Parent terms: is a vitamin B12 deficiency; is a neurodegenerative disease; is a spinal cord disease; is a demyelinating disease; is a Nerve Degeneration
Evidence codes: IDA direct assay; IEP expression pattern; IMP mutant phenotype

Genes annotated directly (2):
- Cd40 (CD40 molecule): IMP PMID:16716410 | treatment, IDA PMID:16716410
- Cd40lg (CD40 ligand): IEP PMID:16716410 | treatment, IDA PMID:16716410
